Organism: Arabidopsis thaliana
Source: Gene Ontology annotations
Aspect: biological process
Evidence codes: IBA biological aspect of ancestor

Genes annotated directly (1):
- PSF1 (partner of SLD five 1): involved in, IBA

GO term: DNA strand elongation involved in mitotic DNA replication
Any DNA strand elongation involved in mitotic cell cycle DNA replication.
Identifier: GO:1902983
Synonyms: DNA strand elongation involved in mitotic cell cycle DNA replication
Parent terms: is a DNA strand elongation involved in nuclear cell cycle DNA replication; is a mitotic cell cycle process; part of mitotic DNA replication
